Gene list: natural killer cell activation
Species: Homo sapiens
Database: Harmonizome dataset GO Biological Process Annotations 2025
Description: The change in morphology and behavior of a natural killer cell in response to a cytokine, chemokine, cellular ligand, or soluble factor. (Gene Ontology, GO_0030101)
Link: http://amigo.geneontology.org/amigo/term/GO:0030101
Set type: biological process
Association: gene-biological process associations from curated gene annotations
Measurement: association by literature curation

Genes (49):
IFNB1, IFNA21, AXL, NCR1, FCGR3B, IFNA16, FYN, BAG6, CLSTN1, IFNA7, KIR3DS1, SLAMF7, VAV1, IFNA5, NFIL3, IFNA14, IL12B, PTPRC, IFNA2, IFNA17, ULBP2, IFNA6, ULBP3, RASGRP1, IFNA8,
ELF4, EMP2, IFNK, IFNA1, PBX1, KAT7, TOX, IFNE, CD48, ULBP1, PRDX1, IFNA10, CD2, RABL3, SH2D1A, CD244, IFNA4, IL21R, KLRK1, SNX27, IL2, CASP8, IFNW1, NCR3
